# galactose catabolic process

Organism: Homo sapiens
Source: Harmonizome dataset GO Biological Process Annotations 2025
Set type: biological process
Association: gene-biological process associations from curated gene annotations
Measurement: association by literature curation

The chemical reactions and pathways resulting in the breakdown of galactose, the aldohexose galacto-hexose. (Gene Ontology, GO_0019388)

Genes (9):
- GALE (UDP-galactose-4-epimerase)
- GALK1 (galactokinase 1)
- GALM (galactose mutarotase)
- GALT (galactose-1-phosphate uridylyltransferase)
- GLB1 (galactosidase beta 1)
- GLB1L (galactosidase beta 1 like)
- GLB1L2 (galactosidase beta 1 like 2)
- GLB1L3 (galactosidase beta 1 like 3)
- PGM1 (phosphoglucomutase 1)

Link: http://amigo.geneontology.org/amigo/term/GO:0019388
